Organism: Gallus gallus
Source: Gene Ontology annotations
Aspect: molecular function
Evidence codes: IEA electronic annotation

Genes annotated directly (2):
- ASPSCR1 (ASPSCR1, UBX domain containing tether for SLC2A4): enables, IEA
- PRDM14 (PR/SET domain 14): enables, IEA

GO term: methyltransferase regulator activity
Binds to and modulates the activity of a methyltransferase.
Identifier: GO:0141107
Parent terms: is a enzyme regulator activity
